nucleobase transmembrane transporter activity
Rattus norvegicus, Gene Ontology annotations

Enables the transfer of a nucleobase, any nitrogenous base that is a constituent of a nucleoside, nucleotide, or nucleic acidfrom one side of a membrane to the other.

Identifier: GO:0015205
Parent terms: is a transmembrane transporter activity
Child terms with annotated genes: purine nucleobase transmembrane transporter activity (8); pyrimidine nucleobase transmembrane transporter activity (7); nucleobase:monoatomic cation symporter activity (4)
Aspect: molecular function
Evidence codes: IDA direct assay; ISO sequence orthology; ISS sequence or structural similarity

Genes annotated directly (2):
- Slc29a2 (solute carrier family 29 member 2): enables, IDA PMID:18048066; ISS; ISO
- Slc29a3 (solute carrier family 29 member 3): enables, ISS; ISO

Further genes annotated to more specific terms (6):
- Aqp9 (aquaporin 9)
- Slc28a1 (solute carrier family 28 member 1)
- Slc28a2 (solute carrier family 28 member 2)
- Slc28a3 (solute carrier family 28 member 3)
- Slc29a1 (solute carrier family 29 member 1)
- Slc43a3 (solute carrier family 43, member 3)
